Organism: Rattus norvegicus
Source: TISSUES (Jensen lab), knowledge channel; confidence from 1 to 5
Aspect: BrendaTissueOBO

Genes annotated directly (1):
- Top1 (DNA topoisomerase I): confidence 4, UniProtKB-RC

Term: glioblastoma cell
Glioblastoma is a general term for malignant forms of astrocytoma.
Identifier: BTO:0000527
Parent terms: is a astrocytoma cell
